rescue of stalled cytosolic ribosome
Pseudomonas aeruginosa PAO1, Gene Ontology annotations

A process of cytosolic translational elongation that takes place when a cytosolic ribosome has stalled during translation, and results in freeing the ribosome from the stalled translation complex.

Identifier: GO:0072344
Parent terms: is a cytoplasmic translational elongation; is a ribosome disassembly
Aspect: biological process
Evidence codes: IBA biological aspect of ancestor; IEA electronic annotation

Genes annotated directly (4):
- efp (elongation factor P): involved in, IEA
- PA0868 (peptidyl-tRNA hydrolase): involved in, IBA
- PA3990 (hypothetical protein): involved in, IEA
- PA4672 (peptidyl-tRNA hydrolase): involved in, IEA
